# ATPase-coupled intramembrane lipid carrier activity

Organism: Danio rerio
Source: Gene Ontology annotations
Aspect: molecular function
Evidence codes: IBA biological aspect of ancestor; IEA electronic annotation

Catalysis of the movement of lipids from one membrane leaflet to the other, driven by ATP hydrolysis. This includes flippases and floppases.

Genes annotated directly: enables, IEA; IBA (10):
atp8b5b, atp8b2, abca4b, atp8b3, atp10b, atp10a, atp8b4, atp8b5a, atp9b, atp8b1

Genes annotated directly: enables, IEA (11):
abca1a, abca1b, abca7, atp10d, atp11a, atp11b, atp11c, atp8a1, atp8a2, atp9a, si:cabz01083442.1

Identifier: GO:0140326
Parent terms: is a intramembrane lipid carrier activity; is a ATP-dependent activity
Child terms with annotated genes: flippase activity (6); floppase activity (3)
